GO term: calcium ion export across plasma membrane
Species: Macaca mulatta
Database: Gene Ontology annotations
Description: The directed movement of calcium ions from inside of a cell, across the plasma membrane and into the extracellular region.
Identifier: GO:1990034
Synonyms: calcium ion efflux from cell; calcium ion export from cell
Parent terms: is a calcium ion transmembrane transport; is a export across plasma membrane
Aspect: biological process
Evidence codes: IBA biological aspect of ancestor; IEA electronic annotation

Genes annotated directly (7):
- ATP2B3 (ATPase plasma membrane Ca2+ transporting 3): involved in, IEA
- SLC8A2 (solute carrier family 8 member A2): involved in, IBA; IEA
- ATP2B1 (ATPase plasma membrane Ca2+ transporting 1): involved in, IEA
- SLC24A4 (solute carrier family 24 member 4): involved in, IEA
- SLC8A1 (solute carrier family 8 member A1): involved in, IBA
- SLC8A3 (solute carrier family 8 member A3): involved in, IBA
- SLC35G1 (solute carrier family 35 member G1): involved in, IBA; IEA
